Organism: Candidozyma auris
Source: Gene Ontology annotations
Aspect: biological process
Evidence codes: IEA electronic annotation

Genes annotated directly: acts upstream of or within, IEA (4):
B9J08_001297, B9J08_005130, B9J08_002876, B9J08_002403

Further genes annotated to more specific terms (4):
B9J08_003034, B9J08_002064, B9J08_003220, B9J08_004970

GO term: mitotic spindle assembly
Mitotic bipolar spindle assembly begins with spindle microtubule nucleation from the separated spindle pole body, includes spindle elongation during prometaphase, and is complete when all kinetochores are stably attached the spindle, and the spindle assembly checkpoint is satisfied.
Identifier: GO:0090307
Synonyms: spindle assembly involved in mitosis
Parent terms: is a mitotic spindle organization; is a spindle assembly; part of mitotic sister chromatid segregation
Child terms with annotated genes: mitotic spindle midzone assembly (2); mitotic spindle formation (spindle phase one) (2); mitotic spindle formation (spindle phase two) (1); microtubule anchoring at mitotic spindle pole body (1)
